# Selectins (SEL)

Organism: Homo sapiens
Source: HGNC gene groups

The selectins (cluster of differentiation 62 or CD62) are a family of cell adhesion molecules (or CAMs). All selectins are single-chain transmembrane glycoproteins that share similar properties to C-type lectins due to a related amino terminus and calcium-dependent binding. Selectins bind to sugar moieties and so are considered to be a type of lectin, cell adhesion proteins that bind sugar polymers.

Members (3):
- SELE (selectin E)
- SELL (selectin L)
- SELP (selectin P)

Identifier: HGNC group 945
